# PMC8564895-jciinsight-6-132335-s029.xlsx-Vec pH19 DM CpGs-Unnamed 8 DMPK

Organism: Homo sapiens
Source: Enrichr library Rummagene kinases
Set type: gene sets mined from supplementary tables of open-access papers
Resource: https://rummagene.com/

Genes (625):
ABCC12 ABHD11 ABLIM1 ABLIM2 ACAP3 ACHE ACOX3 ACSF3 ACVR1 ACVR1C ADAM12 ADCY5 ADCYAP1 AFG3L2 AGAP2 AKR1D1 ALDH1A2 ALDH1L1 ALDOC ALX4 AMN ANKRD39 ANKRD40CL ANKRD6 ANO2
ANPEP APOC1 ARAP2 ARF5 ARHGAP8 ARHGEF1 ARHGEF18 ARHGEF5 ARHGEF7 ARID3C ARPC2 ATF7IP2 ATMIN ATN1 ATP1B2 ATP8B3 AVPR1B BAIAP2L1 BAIAP3 BANP BARHL2 BARX1 BATF3 BBS4 BCL10
BCL2L13 BCL9L BLOC1S3 BMP7 BMP8A BMP8B BMPER BTBD6 BUB1B-PAK6 C2CD4A C8orf44-SGK3 CA3 CACNA1A CACNA1C CACNA1E CARD11 CARD14 CARMIL2 CCDC126 CCDC42 CCDC88B CCNA1 CCNY CCT4 CD79B
CDCP2 CDH12 CDH20 CDHR2 CDKN1C CDO1 CEACAM20 CELF2 CEP104 CHAT CHODL CHRNA4 CHRND CHST8 CIDEA CLDN10 CLDN15 CLDN9 CLEC11A CLEC18A CLEC18B CLEC18C CLIC6 CLMP CNPY2
CNTN4 COL12A1 COL24A1 COL4A4 COL6A1 COL6A2 COL9A3 COQ7 COX6B1 COX7B CPLX2 CPNE5 CPNE7 CPXM1 CRACDL CREB3L2 CRYGN CSRNP1 CTCFL CTTNBP2 CUL9 CUX2 CWH43 CYB561 CYB5R3
DBN1 DCAKD DEGS2 DELE1 DGKQ DHX32 DHX9 DIDO1 DIMT1 DIPK1C DLGAP1 DLL3 DMGDH DMPK DMRT1 DNAJC4 DNAJC8 DNER DNMBP DOC2B DPEP1 DPP10 DPY19L2 DPY19L2P1 DPY19L2P2
DPYSL4 DUOXA1 E4F1 EDN2 EEF1A2 EEF1G EEF2KMT EFR3B EGR2 EHD1 ELMO1 ELMOD1 ELOVL1 EMILIN3 EN1 ENTPD3 EPAS1 EPHA10 EPHA6 EPHA8 EPHB2 EPO EPS8L2 ERICH1 ERICH6
EVA1C EVC2 EVL FABP5 FABP5P3 FAM135B FAM169A FAM20A FAM221A FAM47E FAM47E-STBD1 FAM86B1 FAM86B2 FASTK FBF1 FBLIM1 FBLN2 FGF14 FGFR3 FMNL1 FN3KRP FNDC3A FOXE1 FOXG1 FRMD5
FSTL3 FZD9 G0S2 GABRB2 GABRB3 GALE GATA5 GATA6 GCC1 GCHFR GFI1 GFRA2 GGT6 GIPC1 GJB3 GJB6 GLB1 GMNC GNAS GPR20 GPS1 GPX1 GRIN2C GRTP1 GSPT1
HACL2 HCN2 HCN4 HDAC7 HDAC9 HHEX HIVEP3 HNRNPH1 HOPX HOXA2 HRH1 HRH3 HS3ST6 HSD11B2 HSPA2 HYOU1 ICAM2 IDH3A IFITM10 IGSF1 IGSF9B IHH IKZF1 IL12RB1 IL17RA
INHBB INPPL1 IRF1 IRF4 IRF5 IRX6 ISLR2 ISM2 ITGB3 ITGB4 ITIH4 IZUMO2 JOSD2 KANK1 KCND2 KCNG1 KCNK4 KCNS2 KCTD21 KIRREL2 KIRREL3 KL KLF4 KLHL34 KSR2
LAGE3 LATS1 LDLRAD4 LETMD1 LHX1 LIN28A LLGL2 LMTK1 LONRF3 LRRC32 LRRC36 LRRC37A LRRC37A2 LRRC37A3 LRRC37B LRRC38 LRRN1 LTBP3 LY6D LY6G5C MADCAM1 MADD MAP3K13 MAP6 MAP7D1
MAPK11 MAPK9 MARCHF8 MAST4 MATN3 MDC1 MED18 MEX3D MFN1 MFSD6L MICA MICB MICOS10-NBL1 MIDN MIER2 MLXIPL MNX1 MOSPD3 MPIG6B MROH7 MSH2 MSLN MT1X MT2A MT4
MTA2 MTARC1 MTCL1 MTCL2 MTNR1A MYBBP1A MYH11 MYO15A MYRIP MYT1L NALCN NARS1 NBL1 NCBP3 NDRG4 NDUFAF8 NECAB3 NEK6 NEK9 NGF NKPD1 NKX2-6 NOTUM NOVA2 NOX4
NPAS2 NPEPL1 NPY2R NQO1 NRIP3 NSD1 NSMF NSUN5 NSUN5P2 NTNG1 NXPH3 OLFM1 OS9 OSBPL2 OSBPL9 OTOS OVOL1 OXNAD1 PACSIN3 PAFAH1B2 PAK6 PALD1 PAM16 PATL1 PAX6
PCGF3 PCLO PCSK2 PCSK6 PDE10A PDE8B PDGFB PDLIM2 PDLIM7 PENK PER3 PEX5L PHACTR3 PHLDB3 PHRF1 PHYKPL PIP5K1B PITPNA PLEC PLEKHG4 PLIN4 PLTP PLXNA4 PNMA2 PNMA3
POLE2 POU3F2 PPARA PPL PPM1M PPM1N PRDM11 PRICKLE4 PRKAR1B PRKCB PRKCH PRKRIP1 PRMT1 PROCA1 PRR18 PRRG4 PSEN1 PTCD2 PTDSS2 PTF1A PTH1R PTPN21 PYCR3 PYY PYY3
RAB37 RAB38 RAB3C RAD23A RAD52 RAET1E RAET1G RAET1L RANBP10 RASD2 RASGEF1A RASGRF1 RBM28 RCCD1 REC8 REM1 RGP1 RIPPLY3 RNASET2 RNF112 RNF114 RNF180 RNPS1 RPGRIP1L RPL31
RSPH6A RSPO4 RUNDC3B RUNX1 RUNX1T1 SACK1B SACK1C SACK1G SALL1 SCGB3A1 SCRIB SCRT1 SDK1 SDK2 SEC14L4 SERPINA5 SFMBT1 SGK1 SGK3 SGPP2 SHISA9 SIM1 SIN3B SIX6 SLC16A14
SLC16A3 SLC18A3 SLC24A3 SLC24A4 SLC34A3 SLC35C1 SLC38A10 SLC43A2 SLC4A11 SLC6A2 SLC7A5 SLC9A2 SLC9A3 SLCO3A1 SLFN11 SLFN13 SMDT1 SMIM20 SNAP91 SNCA SNCAIP SNRPB2 SNX9 SOD1 SORCS1
SOST SOX5 SOX7 SP6 SPACA4 SPATS1 SPTSSA SPTSSB SRCIN1 SRSF5 ST6GAL2 ST6GALNAC5 ST8SIA3 ST8SIA5 STEAP2 STEAP3 STK25 STMN3 STX8 STYK1 SULF2 SUSD5 SYCE1 SYN2 TAF4
TAL1 TAPBP TBCA TBX5 TDRD9 TDRP TESC TEX26 TGIF1 THAP11 THAP2 THAP4 THRB TLE2 TLE4 TLR2 TMCC3 TMCO6 TMEFF2 TMEM132C TMEM132D TMEM132E TMEM171 TMEM200A TMEM200B
TMEM203 TMEM82 TMEM88 TMEM8B TOX TP73 TPBGL TRIM41 TRIM58 TRIM67 TRPM6 TTC33 TTYH1 TUNAR TUSC2 TUT4 UBALD1 UBP1 ULBP1 ULBP2 ULBP3 UNC93B1 UPP1 USP17L1 USP17L10
USP17L11 USP17L12 USP17L13 USP17L15 USP17L17 USP17L18 USP17L19 USP17L2 USP17L20 USP17L21 USP17L22 USP17L24 USP17L25 USP17L26 USP17L27 USP17L28 USP17L29 USP17L3 USP17L30 USP17L4 USP17L5 USP17L6P USP17L7 USP17L8 UTP25
VSX2 VTI1B VWA5B2 WNT2B WNT9B YBX2 YIF1A YJU2 ZBED3 ZFP28 ZFP41 ZFP90 ZMYM2 ZMYND15 ZNF107 ZNF208 ZNF267 ZNF3 ZNF729 ZNF768 ZNF836 ZNF841 ZNF91 ZNF99 ZSWIM4

Study: PMC8564895
